Organism: Saccharomyces cerevisiae S288C
Source: Gene Ontology annotations
Aspect: cellular component
Evidence codes: IDA direct assay

Genes annotated directly (2):
- HRD3: part of, IDA PMID:16873066
- HRD1 (E3 ubiquitin-protein ligase HRD1): part of, IDA PMID:16873066

GO term: Hrd1p ubiquitin ligase ERAD-M complex
A multiprotein complex that recognizes and ubiquitinates proteins with misfolded membrane domains during ER-associated protein degradation (ERAD). In S. cerevisiae, this complex contains the ubiquitin ligase Hrd1p.
Identifier: GO:0000838
Parent terms: is a Hrd1p ubiquitin ligase complex
